chloramphenicol
Homo sapiens, DSigDB

Evidence: ChEMBL activity

Targets (1):
- ALDH1A1 (aldehyde dehydrogenase 1 family member A1): Potency 14125.4 nM
